GO term: voltage-gated monoatomic anion channel activity
Species: Dictyostelium discoideum
Database: Gene Ontology annotations
Description: Enables the transmembrane transfer of an anion by a voltage-gated channel. An anion is a negatively charged ion. A voltage-gated channel is a channel whose open state is dependent on the voltage across the membrane in which it is embedded.
Identifier: GO:0008308
Parent terms: is a voltage-gated monoatomic ion channel activity; is a monoatomic anion channel activity
Child terms with annotated genes: voltage-gated chloride channel activity (2)
Aspect: molecular function
Evidence codes: IBA biological aspect of ancestor; IEA electronic annotation

Genes annotated directly (1):
- porA (hypothetical protein): enables, IEA; IBA

Further genes annotated to more specific terms (2):
clcE clcF
